PNMA6A (Homo sapiens): relations recorded in curated interaction databases

PNMA6A interacts with ALDH1A3 (BioGRID) [PMID 33961781]; ARMC7 (IntAct/BioGRID) [PMID 32296183]; ATP1A3 (BioGRID) [PMID 33961781]; BAG5 (BioGRID) [PMID 33961781]; BRCA2 (BioGRID) [PMID 33961781]; CCDC103 (IntAct/BioGRID) [PMID 32296183]; CMTM6 (BioGRID) [PMID 33961781]; CRX (IntAct/BioGRID) [PMID 32296183]; DAP3 (IntAct/BioGRID) [PMID 26186194, 28514442, 33961781]; ERGIC2 (BioGRID) [PMID 33961781]; EXPH5 (BioGRID) [PMID 33961781]; HS2ST1 (BioGRID) [PMID 33961781]; HSPA1L (BioGRID) [PMID 33961781]; KIR2DL4 (BioGRID) [PMID 33961781]; LZTR1 (BioGRID) [PMID 33961781]; MOAP1 (BioGRID) [PMID 33961781]; PDE7A (BioGRID) [PMID 33961781]; PNMA1 (IntAct/BioGRID/HPRD) [PMID 14676191, 16169070, 25416956, 32296183, 33961781]; PNMA2 (BioGRID) [PMID 33961781]; PNMA8A (BioGRID) [PMID 33961781]; RNF125 (BioGRID) [PMID 32296183]; SEC63 (BioGRID) [PMID 33961781]; SLC27A2 (BioGRID) [PMID 33961781]; TMEM276 (BioGRID) [PMID 33961781]; TRPC4AP (BioGRID) [PMID 33961781].
PNMA6A interacts with TUSC2 (BioGRID) [PMID 33961781]; ZFTRAF1 (BioGRID) [PMID 33961781].